hydro-lyase activity
Homo sapiens, Harmonizome dataset GO Molecular Function Annotations 2023

Catalysis of the cleavage of a carbon-oxygen bond by elimination of water. (Gene Ontology, GO_0016836)

Link: http://amigo.geneontology.org/amigo/term/GO:0016836
Set type: molecular function
Association: gene-molecular function associations from curated gene annotations
Measurement: association by literature curation

Genes (47):
- ACO1 (aconitase 1)
- ACO2 (aconitase 2)
- ALAD (aminolevulinate dehydratase)
- APIP (APAF1 interacting protein)
- AUH (AU RNA binding methylglutaconyl-CoA hydratase)
- CA1 (carbonic anhydrase 1)
- CA11 (carbonic anhydrase 11 (inactive))
- CA12 (carbonic anhydrase 12)
- CA13 (carbonic anhydrase 13)
- CA14 (carbonic anhydrase 14)
- CA2 (carbonic anhydrase 2)
- CA3 (carbonic anhydrase 3)
- CA4 (carbonic anhydrase 4)
- CA5A (carbonic anhydrase 5A)
- CA5B (carbonic anhydrase 5B)
- CA5BP1 (carbonic anhydrase 5B pseudogene 1)
- CA6 (carbonic anhydrase 6)
- CA7 (carbonic anhydrase 7)
- CA9 (carbonic anhydrase 9)
- CBS (cystathionine beta-synthase)
- CDYL (chromodomain Y like)
- CYP2S1 (cytochrome P450 family 2 subfamily S member 1)
- ECHDC3 (enoyl-CoA hydratase domain containing 3)
- ECHS1 (enoyl-CoA hydratase, short chain 1)
- EHHADH (enoyl-CoA hydratase and 3-hydroxyacyl CoA dehydrogenase)
- ENO1 (enolase 1)
- ENO2 (enolase 2)
- ENO3 (enolase 3)
- ENO4 (enolase 4)
- ENOSF1 (enolase superfamily member 1)
- FH (fumarate hydratase)
- GATD1 (glutamine amidotransferase class 1 domain containing 1)
- GMDS (GDP-mannose 4,6-dehydratase)
- HADHA (hydroxyacyl-CoA dehydrogenase trifunctional multienzyme complex subunit alpha)
- HADHB (hydroxyacyl-CoA dehydrogenase trifunctional multienzyme complex subunit beta)
- HSD17B4 (hydroxysteroid 17-beta dehydrogenase 4)
- HTD2 (hydroxyacyl-thioester dehydratase type 2)
- IREB2 (iron responsive element binding protein 2)
- L3HYPDH (trans-L-3-hydroxyproline dehydratase)
- NAXD (NAD(P)HX dehydratase)
- PARK7 (Parkinsonism associated deglycase)
- PCBD1 (pterin-4 alpha-carbinolamine dehydratase 1)
- PCBD2 (pterin-4 alpha-carbinolamine dehydratase 2)
- TBXAS1 (thromboxane A synthase 1)
- TGDS (TDP-glucose 4,6-dehydratase)
- UROC1 (urocanate hydratase 1)
- UROS (uroporphyrinogen III synthase)
